Transcription factor: ZNF821 (zinc finger protein 821)
Species: Homo sapiens
Database: ChEA3 tissue library, urinary
Content: genes co-expressed with the factor in samples of this tissue

Co-expressed genes (300):
REM2, RNF44, UBALD1, SMARCD3, AKAP8L, HDAC5, PURG, HOXC6, PIANP, ATXN7L2, HOXC5, HOXD9, RP11-834C11.12, SUGP1, TNRC6C, PTMS, HOXB5, HOXC10, TOP1, HOXC9, HOXA5, HOXC4, NOVA1, HOXD4, SEPTIN6,
PAX2, MAP2K7, CDK11B, SSBP3, SRF, AC004019.10, RTF1, GKAP1, PABPN1, PTOV1, PIAS4, PCIF1, HOXB6, CLASRP, DYRK1B, IP6K2, RARA, BRSK1, AL513523.1, AL513523.2, SCX, ZSCAN1, BCL7A, NRF1, C20orf96,
CRTC1, HNRNPM, HOXD10, MAGED4B, FBXO33, MAP1LC3A, ELFN1, ZNF384, B4GALNT4, TBKBP1, ING4, PLPPR3, C1QTNF4, ARGLU1, DTX3, GSTT2B, AC069368.3, MEF2B, SMO, MEIS2, MATCAP1, SSBP4, ARHGAP33, PHF1, FGF17,
FAM193B, SLC22A17, RCE1, RTL5, IKZF4, WHRN, ZNF362, NTRK1, SPSB4, SIX5, CNTFR, PCBP4, NUTF2P6, RPL7AP60, DLG4, SF1, REC8, HOXC8, FGD1, UNCX, MMP23B, ANO8, TRIM3, RSPO1, ZNF414,
UBA52, WBP4, EYA1, ATAT1, NDUFS4, ST8SIA2, MDK, HOXB8, RP9, MIB2, PTMAP1, SRR, CTC-487M23.8, FBN3, SBK1, SGF29, SYNGAP1, HOXA2, DDAH2, BGLAP, UPF3B, UNK, ZNF653, ATN1, BMPER,
USP42, JUND, RP11-402J7.2, TMIE, BEND5, RP11-54I5.1, GPR173, RP1-319M7.2, GDNF, TRIR, RP4-740C4.5, IL11RA, RNF214, CYP2D7, PA2G4P2, PRRT2, NUCLEOLINP2, CTC-448F2.3, NPM1P43, PITPNA, UBXN1, RPL7AP66, ADGRL1, FHIP1B, IDH3G,
TMEM178A, CBX3P4, AC022182.2, RPS8P3, TMEM35A, CEP295NL, EIF3EP1, SHISA8, DHX9P1, HNRNPA1P43, HMGN2P22, AC006116.22, GRIK5, EEF1A1P27, AGER, NAB2, GNAS, RANP4, STX5, RPL24P4, HMGB1P12, FRG1, RP3-406A7.1, SSX13P, RPS4XP21,
RP11-343B5.1, TUBB8P6, RP11-305L7.5, OTUD5, HNRNPA1P18, POTEJ, HNRNPA1P46, AC092569.2, SAMD11, NPM1P49, NUP58P1, CDH24, AC104076.2, CTB-85P21.1, RP11-446E9.1, RP11-166J22.1, RP11-313E4.1, RP11-481K9.4, RP11-440K22.1, NPAS4, PRPF40B, INTS15, KDM6B, RPL4P3, FBRSL1,
UBE2NL, HNRNPA3P2, RPL36AP6, NUCKS1P1, RPS17P2, MVB12A, GOLM2P1, RP3-486I3.4, RP11-229A12.2, CLUHP6, RP11-386M24.4, RP11-214N15.5, CTD-2061E19.1, RP11-329A14.2, CCT5P2, AC009336.19, PDCD7, DMRTC1B, MFAP1, RAB34, TRABD2B, AC114755.4, AC108039.1, RP1-146I3.1, RP11-204K16.1,
CCT6A2P, KLHDC8A, FIZ1, CTC-756D1.1, TTBK1, RP11-51O6.1, RPL29P24, RAB11B, COL13A1, RPL10P1, HNRNPMP1, ERF, RP11-388B24.4, RP11-389O22.4, RPL18P13, SHC2, AC017079.3, RP11-759L5.2, COL26A1, ANP32BP3, UBBP4, RP11-434I12.5, HSPA1L, BTF3L4P3, ZNF580,
RPS4XP3, RAP1AP, RPL7AP38, RP11-549B18.3, NPM1P8, RPSAP11, ACTG1P17, RP11-215P8.1, EEF1B2P2, HMGB3P31, RP11-829H16.2, XXBAC-B444P24.10, RPS7P6, RPL34P33, BTF3P7, VTI1BP1, AC068137.13, RP11-347C18.1, DUSP8P1, EIF4A1P10, RP11-471G13.2, RP11-126D17.1, RP11-92C4.4, RPL7P5, HOXA3,
AC009502.1, ARL2BPP2, RP11-369G6.2, RAD9A, CTC-512J14.7, RANP3, AC006445.6, RP4-803A2.1, DXO, YJU2B, RPL17P51, ZNF423, RP11-129H15.4, ANP32BP1, RPL19P14, RP3-417G15.1, HSPD1P8, EEF1A1P15, RP11-804H8.5, CTC-398G3.2, EEF1A1P16, SRPK2P1, PAICSP2, RPL5P29, RPS23P7
